Organism: Danio rerio
Source: Alliance of Genome Resources disease annotations
Evidence codes: IEA electronic annotation

Associated genes (2):
- dok7b (docking protein 7b): implicated via orthology, IEA based on DOK7 (Hsa)
- dok7a (docking protein 7a): implicated via orthology, IEA based on DOK7 (Hsa)

Disease: fetal akinesia deformation sequence syndrome 3
A fetal akinesia deformation sequence that has material basis in homozygous or compound heterozygous mutation in the DOK7 gene on chromosome 4p16.3.
Identifier: DOID:0111376
Synonyms: FADS3; fetal akinesia deformation sequence 3
Parent terms: is a autosomal recessive disease; is a fetal akinesia deformation sequence syndrome
